# Subcortical Band Heterotopia

Organism: Homo sapiens
Source: DisGeNET, all sources
Class: Disease or Syndrome

Score 0.3 or more (4):
- PAFAH1B1 (platelet activating factor acetylhydrolase 1b regulatory subunit 1)
- DCX (doublecortin)
- EML1 (EMAP like 1)
- MNT (MAX network transcriptional repressor)

Score 0.1 to 0.3 (5):
- KIF2A (kinesin family member 2A)
- LAMB1 (laminin subunit beta 1)
- TUBG1 (tubulin gamma 1)
- DCHS1 (dachsous cadherin-related 1)
- FAT4 (FAT atypical cadherin 4)

Score below 0.1, mostly text-mined (21):
ALPP, ATHS, LLGL1, OCRL, SLPI, VLDLR, RAPGEF2, CCL27, ATRNL1, SLC17A5, PDLIM3, DBNL, RMDN1, RMDN3, NAT10, SYBU, ASRGL1, CRISPLD2, RMDN2, ARX, CCDC85C

UMLS: C1848201
